cellular_component
Homo sapiens, Harmonizome dataset COMPARTMENTS Curated Protein Localization Evidence Scores

The part of a cell or its extracellular environment in which a gene product is located. A gene product may be located in one or more parts of a cell and its location may be as specific as a particular macromolecular complex, that is, a stable, persistent association of macromolecules that function together. (Gene Ontology, GO_0005575)

Set type: cellular component
Association: protein-cellular component associations by integrating evidence from manual literature curation
Measurement: association by literature curation

Genes (1637):
NSRP1, SPPL3, OPA1, FBL, ITGA8, ITGA9, ITGA1, ITGA2, ITGA3, ITGA4, ITGA5, ITGA6, ITGA7, TRHR, CHST9, CHST8, CHST1, CHST2, CHST5, CHST4, CHST7, CHST6, ITGAX, BCL2A1, ITGAV,
ITGAL, ITGAM, ITGAD, ITGAE, IGF2R, SLC36A1, ART1, ART3, ART4, CADPS2, ADPGK, CPEB4, CPEB3, CPEB2, ABAT, UPK2, CFH, CFI, CFD, CFB, CFP, OPA3, AAAS, SIDT2, ABCE1,
PRKAR2A, PRKAR2B, MAGT1, ITGA2B, OR2K2, PHACTR3, VMP1, NR1D2, PTCH2, PTCH1, TIMM44, RAD9A, ERGIC2, ERGIC3, ERGIC1, B3GAT3, B3GAT2, B3GAT1, CALM2, CALM3, SPG21, CALM1, GSDMA, GSDMC, UPK1A,
UPK1B, DLGAP2, DLGAP5, C19orf12, FBXL14, OIP5, FBXL19, PTPN13, PTPN11, PTPN14, HLA-DQB1, MSMB, HLA-DQB3, HLA-DQB2, LPAR1, CAMKK2, CHMP7, CHMP5, OR52N4, OR52N5, OR52N2, OR52N1, HOXA13, HOXA11, HOXA10,
TDG, JPT1, ENTPD6, LRRC26, MPDU1, GCNT1, GCNT2, LPCAT4, LPCAT2, LPCAT3, LPCAT1, DLEC1, ALPP, PDK3, PDK2, EBP, PDK4, LNPEP, ALPI, SEC61A1, ALPL, PECR, DDIT3, DDIT4, OR8U3,
VMO1, ATP5F1C, IGHV1-2, NPC2, NPC1, RAB3GAP2, RAB3GAP1, DAG1, ETHE1, SGSM3, KDM1A, OR1S1, OR1S2, FCER1G, FCER1A, BTG1, SRD5A3, GGA1, GGA3, GGA2, FHOD1, FHOD3, GJC2, GJC1, PSMB7,
PSMB6, PSMB5, PSMB4, PSMB3, PSMB2, PSMB1, CRIPTO, NPM2, NACC2, NACC1, VPS13A, BEX1, TMEM165, EVI2A, EVI2B, FOXN1, FOXN2, COL14A1, TAP1, TAP2, MACROD2, MACROD1, SELENOF, KRR1, PIMREG,
SYCE1, MB, DUX4L6, SLC18A3, SLC18A2, SLC18A1, DUX4L9, RALBP1, PHAX, SUGCT, RAB33B, SLC17A5, SLC17A7, SLC17A1, SLC17A2, SLC17A3, ITCH, CHMP4A, CHMP4B, CHMP4C, ZNF300, STS, HOXB13, PPP3CA, PPP3CB,
LIF, RPL12, ADRA2C, MTCH2, MTCH1, SYT1, SYT4, SYT7, FUBP3, FUBP1, IGKV1-17, SAP30, NBL1, SYP, SMPD1, SMPD3, SMPD2, BRIP1, PATL2, ENO1, NPY2R, ENO3, ANKFY1, OBSCN, MCL1,
SORBS1, SORBS3, SORBS2, FKBP15, FKBP11, FBXO10, FBXO11, FBXO17, CNGB1, BCLAF1, PLA2G6, PLA2G7, PLA2G5, PLA2G3, CCDC78, H2BC26, FKBP1A, MAP10, VGF, MAP1S, CCP110, RPL18A, EPB41L1, EPB41L3, EPB41L2,
EPB41L5, ACSS2, ACSS1, KIDINS220, WNT3, WNT2, WNT1, LRRN4, AGXT, WNT6, WNT4, PCNA, ZBTB7B, PCNT, DKK1, DNPH1, ILF3, ILF2, BOK, PPT1, PPP1R21, NGLY1, LMX1B, OR6V1, CNR1,
OTULIN, TGS1, ANKS1B, ADAM10, ADAM11, ADAM12, ADAM15, ADAM17, ADAM18, ADAM19, MEPE, HAGH, G3BP1, OPALIN, NDEL1, SHANK1, PCSK9, PCSK2, PCSK1, PCSK6, PCSK7, PCSK5, PLTP, SAMSN1, FAM151A,
PAXIP1, DCAF1, CDC34, OR2T34, OR2T35, OR2T33, PGLS, UNKL, CCNA2, DIAPH2, DYNC1I1, VPS28, DYNC1I2, SKA1, SKA3, SKA2, PPP1R13B, PPP1R13L, TMC5, WNT10A, WNT10B, OR4A47, PYY, LAMB1, LAMB3,
LAMB2, ATP7A, LAMB4, ATP7B, MPHOSPH9, MPHOSPH8, MPHOSPH6, MGA, MGP, GJB6, ADSS2, GAS2L1, GAS2L3, GAS2L2, JPT2, ZW10, CPN2, CPN1, GABBR1, NLGN2, NLGN3, ARHGAP44, NUP107, TNNT1, CDC42EP2,
CDC42EP1, CDC42EP5, CDC42EP4, ABI2, ABI3, ABI1, TESC, PITPNC1, KRT31, KRT32, KRT35, KRT37, KRT36, IL21, IL20, AOC2, IL25, IL26, TIMP1, CLINT1, C4B, AHRR, ADCY4, ADCY1, ADCY2,
ADCY3, ADCY8, ADCY9, NUCKS1, XRCC3, XRCC2, XRCC5, XRCC4, XRCC6, ELAC2, MACROH2A2, ADCY10, OPN1MW, KCNA4, KCNA5, KCNA2, KCNA1, OPTN, BHMT, FTL, MCCC1, ACACA, ACACB, ZDHHC3, PLA2G2A,
PLA2G2E, PLA2G2F, BACC1, OR8J3, OR8J1, CYFIP1, CYFIP2, LHPP, NUP188, GLT8D1, OR2C3, OR2C1, OR51A2, REG1A, REG1B, MRGPRF, MRGPRG, IGKV2-30, HES1, BCL9, BCL6, BCL3, BCL2, CLMP, MTM1,
SERPINB9, SERPINB8, CSNK1G1, SERPINB1, SERPINB3, SERPINB2, SERPINB5, SERPINB6, ELP6, ELP5, ELP4, ELP3, ELP2, SPRYD4, KLHDC3, ASXL1, ASXL2, SPATA13, SPATA18, CPLX2, HFE, GPR146, GPR142, GPR143, GPR148,
GPR149, HLA-B, CITED1, HLA-A, DAGLA, DAGLB, HLA-G, HLA-F, SLC7A1, HIRA, RIN1, RIN3, WWOX, RIPK1, RIPK3, RIPK2, SRCIN1, MMS19, GLIPR2, GLIPR1, POU4F1, POU4F3, LINC01547, FBF1, RASA4,
RASA1, RASA2, RASA3, ACTN2, ACTN1, BEX3, ACTN4, EZR, AMER1, HEMK2, OR5J2, GPR152, GPR150, ABLIM1, ABLIM3, ABLIM2, GPR157, RAB6A, RAB6B, RAB6C, DAOA, GDI2, GDI1, TFAP4, SPDL1,
SPART, SPTA1, HGSNAT, CRYZL1, SERF2, OR4L1, NAT8, NAT2, NAT1, ADGRL4, ADGRL2, ADGRL3, FAIM2, KYAT1, COX5A, COX5B, TMEM254, PPFIA4, SLC35F6, SUPV3L1, TRMT112, TSPAN17, EAF1, EAF2, FOXF2,
SYNCRIP, TYR, PDXK, ALG2, ALG3, ALG1, ALG6, ALG5, WIF1, PDXP, INSL5, INSL3, RTN1, RDM1, INMT, FECH, ADAP1, ADAP2, KLHL12, KLHL13, KLHL14, SLN, PHYH, NOTCH4, MEAF6,
NOTCH1, NOTCH2, NOTCH3, ZNF655, RAPGEF5, RAPGEF6, RAPGEF1, RAPGEF2, POC1A, POC1B, SNRPD3, SNRPD2, SNRPD1, NMBR, IFT43, GLDN, GLDC, QPCT, PC, DHRS13, GPHRB, GPHRA, LGMN, EHMT1, ADIPOR1,
MARK4, MARK1, MARK2, MARK3, IGBP1, TPD52L2, TPD52L1, ACTR3B, WDR12, WDR11, WDR19, USP9X, KRT33B, ZFP42, PLOD3, LDLRAD2, APEH, NKX6-2, KCTD13, CRCP, H6PD, SLC25A31, SLC25A32, TUBA1C, TUBA1B,
TUBA1A, CHMP6, POMT1, AIF1, AGPS, STOM, LGALS12, PBLD, OR13G1, SSRP1, GPC1, GPC4, MPHOSPH10, NYX, ORM1, ORM2, NSD2, NXF2B, ALDH3A2, ALDH3A1, EDC3, EDC4, ANAPC1, ANAPC2, ANAPC5,
ANAPC4, ANAPC7, PSMD14, PSMD11, PSMD10, PSMD13, PSMD12, NMI, EXOSC10, MOBP, MYLK2, OR10S1, MOB4, EEF1A1, GCHFR, MNDA, CEP43, TPSAB1, CALY, CALR, CALU, CHPF, DHX29, AGMO, RFFL,
ZFHX3, RFC2, RAB27A, RAB27B, LSAMP, CYP2D6, SPRR4, SPRR3, TRIM9, TRIM8, PFN2, TRIM2, TRIM5, TRIM4, TRIM7, TRIM6, PPA1, NUP62, CSF1R, SIPA1, SSX2IP, PPAN, OR7A5, DCXR, NFYC,
NFYB, NFYA, GPHA2, SKIL, CYTH1, GCGR, CYTH3, CYTH2, CYTH4, DPH3, SPAST, PAM, DCN, DCD, THRB, DCC, THRA, TAF4B, DCX, CDH20, CDH23, CDH24, FLRT1, FLRT3, FLRT2,
ARCN1, QRFP, TLE5, AEN, PPP6C, CEP128, EIF4EBP3, CEP120, YBEY, SH2D1B, SH2D1A, PDHA2, PDHA1, ERCC6, MRPS17, CKMT2, CD247, FMR1, SEL1L2, LYPD3, CALCOCO1, CALCOCO2, RGS5, RGS6, RGS2,
RGS9, CDK2AP1, MLYCD, CD28, MRPS9, MRPS6, MRPS5, IFI35, CD27, IFI30, CD24, FAT2, FAT1, PSG6, COL27A1, LSM6, AKR7A2, AKR7A3, OR4F29, OR4F21, TRBC1, TRBC2, H1-6, OR8B2, OR8B3,
CTRB1, PLCD3, OR8B4, PLCD1, H1-3, H1-4, OR8B8, H1-1, H1-5, H1-2, GNMT, CAB39, CKMT1A, CKMT1B, DEFA1B, BCL2L14, BCL2L11, BCL2L13, BCL2L12, HSD11B1, GTF2H3, GTF2H2, GTF2H1, GTF2H4, ALDH1B1,
SMARCC2, SMARCC1, RYK, IFNW1, BLOC1S6, BLOC1S1, NADK2, SLC38A1, OCA2, YBX1, YBX3, STIP1, SDCCAG8, CDIPT, NCOA2, NCOA3, NCOA6, NCOA5, RIF1, STARD3NL, SREK1, ERO1A, CDIP1, GUCY1B2, AP1S1,
ERF, ERG, HAND2, ERH, NSMCE3, NLGN4X, NCR1, FBN1, AOAH, SCN1B, SCN1A, IDI1, IDI2, PGR, TRAIP, UBA52, DND1, IBSP, NID2, NID1, OR5B3, OR5B2, BTG3, OR4D1, OR4D2,
OR4D5, OR4D6, FANCG, FANCE, FANCC, FANCB, FANCA, HNRNPAB, FANCM, FANCL, FANCI, CA5B, CA5A, F13B, HNRNPA3, HNRNPA1, ADGRD2, ADGRD1, HOXA7, HOXA6, HOXA5, HOXA4, HOXA3, HOXA2, HOXA1,
IGLL1, IGLL5, HOXA9, B9D2, HSPD1, CIAO3, FUT2, ATP10A, ATP10B, ATP10D, KRIT1, TRABD2A, SCRIB, TYMS, WWP2, WWP1, TPI1, PRTN3, CTSH, CTSK, CTSL, CTSO, CTSA, CTSB, CTSC,
CTSD, CTSE, CTSF, CTSG, CTSZ, CTSS, CTSW, AMMECR1, EMD, AFF4, AFF3, AFF2, WASHC5, UBA2, UBA1, PWP1, PHF20, RPAIN, PNO1, PENK, GPR62, GPR63, GPR61, GPR68, GNS,
RPAP2, JARID2, INSM1, TMEM33, NT5C1A, OTOP1, OR14J1, SDS, ANO10, POGZ, PEX11G, NRCAM, PNLIP, LYZ, LYN, PRH2, PRH1, LY9, ACOT11, IP6K3, IP6K2, NR5A1, NACA, GATAD1, PDGFC,
TP63, MARS2, CRHBP, FERMT2, FERMT3, CRNKL1, TPTE2, SYNGR2, SYNGR4, PRPH2, USP6NL, USP10, USP11, USP16, USP14, USP15, USP18, USP19, CARMIL2, UBAC2, SUPT5H, RETN, RPTN, FXR1, FXR2,
KLC2, CHCHD3, RPL7A, CHCHD6, CHCHD4, OVCA2, ZNF513, HNMT, TMTC2, TSPYL2, VWF, SI, IFNA21, B4GALNT1, B4GALNT2, NDE1, NUDC, DEFA6, DEFA4, DEFA3, DEFA1, NRP1, NRP2, OR1J4, GSTA4,
GSTA5, GSTA1, GSTA2, GSTA3, DYNLT3, STRAP, UBL4A, SIGLEC14, SIGLEC15, SIGLEC10, SIGLEC11, KIFC3, KIFC1, SYNPO2, DMRT1, PROS1, PLA2G12B, PLA2G12A, EPOR, OR2M2, PLPBP, AGAP2, TAPT1, CCL4L1, GDPD3,
BASP1, SLC23A2, YWHAQ, YWHAH, YWHAB, FCRL2, YWHAG, FCRL6, YWHAE, FCRLA, FCRLB, HTR1D, PDCD1LG2, CHST11, CHST13, CHST12, CHST15, CHST14, ROCK2, AGER, WNK3, RFNG, PLD6, PLD1, PLD3,
RRP1, DOCK8, DOCK9, SCO1, RRP8, DOCK7, GRIA4, ACSBG2, TNFRSF12A, SCNN1B, SCNN1A, TSLIG3B, CLEC9A, SCUBE3, SCUBE1, ZNF750, SMIM14, HACE1, DBR1, PPIE, PPID, PPIC, PPIB, PPIA, FGF1,
CAMSAP1, DCPS, PTHLH, DCP2, ATF6B, PDE7A, TDP2, PIP, PIR, PI3, AQP11, AMH, AMT, GLRB, RBM27, RBM25, RBM22, RBM23, EPHA5, EPHA3, EPHA2, EPHA1, COL9A1, CD200R1, ARL1,
ARL3, ARL2, ARL6, RRM2, RRM1, ZC3H12D, TH, TF, TG, MLXIPL, TXNL1, CYP3A5, CPA1, SRSF11, SRSF10, IGKV3-11, IGKV3-15, NECTIN1, ZFYVE21, SULT1E1, TPCN1, BBOX1, ARL13B, TICRR, MC3R,
RIPPLY3, SLC4A5, SLC4A4, SLC4A7, SLC4A1, SLC4A3, SLC4A2, DCTN2, DCTN3, DCTN1, DCTN6, DCTN4, DCTN5, RPS4Y1, KNTC1, BROX, PLCL2, MXRA8, IGSF8, IGSF1, IGSF3, MOB1B, TRAK1, HACL2, ITGB1,
ITGB3, ITGB2, ITGB5, ITGB4, ITGB7, ITGB6, ITGB8, SLC37A1, AICDA, RAN, FGG, FGA, FGB, EXT2, LY96, ALDH5A1, TEFM, CEL, IL9R, RNASEH2A, RNASEH2C, RNASEH2B, MAOB, MAOA, NEIL1,
NEIL3, HNRNPR, AHI1, SNCAIP, C1QBP, HNRNPL, TAAR5, TAAR6, TAAR1, TAAR2, TAAR8, RCE1, UVSSA, SCN9A, ABCB1, ABCB7, ABCB6, ABCB5, ABCB4, ABCB9, GOLGB1, PMAIP1, SNRNP200, GADD45A, GADD45B,
GADD45G, KCNV2, ITGA10, ITGA11, CCKBR, MAML2, MAML3, MAML1, HERC1, HERC3, HERC2, PEX5L, SLCO2B1, MKNK2, MKNK1, IFNB1, CD58, OSBP2, LRP2, LRP6, LRP8, HLA-DOA, HLA-DOB, STIM1, STIM2,
ANTXR1, ANTXR2, OR51S1, C8A, C8B, TBCCD1, MAP6, MAP7, MAP4, C8G, TEAD3, TEAD2, TEAD1, CAMLG, TEAD4, PTPN22, PTPN23, PLEKHF2, CHIT1, DAAM1, SERPINI1, SERPINI2, EPHA10, YY1AP1, TOM1L2,
MAPT, HLA-DQA1, HLA-DQA2, UTS2R, MSR1, MYCBP2, HK2, HK1, MSRA, SUPT4H1, TBX1, EED, MAPKAPK5, MAPKAPK2, PDHX, PDHB, SAMD8, SAMD9, OR4K13, LRRC15, FAM111A, SGF29, DROSHA, CHRNA4, CHRNA5,
CHRNA6, CHRNA7, CHRNA1, CHRNA2, CHRNA3, AARS1, TTC21B, XBP1, FSHB, FSHR, PEF1, AP5Z1, ARFRP1, KDM2B, SIRPG, SIRPA, IGKV3-7, PRPH, PSMG1, TSLIG2, FOXM1, GDAP2, GDAP1, FAHD1, ILDR1,
IL3RA, CDCA2, CDCA7, CDCA8, RSF1, MUC4, SPRED2, RELA, HDGF, CRISPLD2, CRISPLD1, PTH2R, KLK2, KLK3, KLK4, KLK5, KLK6, KLK7, KLK8, RHBDL1, TRIM6-TRIM34, COPS8, COPS2, COPS3, COPS6,
COPS4, COPS5, MDGA1, FDFT1, IGF2, IGF1, SST, CYP27A1, DDRGK1, FAM168B, NOAZFP, TEX10, NTF3, NTF4, UGDH, NCAPH2, SLCO1A2, CXADR, CYP24A1, ZNF33A, PATL1, MAD2L2, MAD2L1, GALNS, ENO2,
DYNLL1, DYNLL2, PRDM5, GPS1, GPS2, GLO1, NPY1R, TTC17, TTC19, SLC31A1, RICTOR, EGR2, EGR1, INF2, PROK1, PROK2, PTDSS1, ZEB1, OBSL1, KIF16B, CATIP, SFRP2, SFRP1, SFRP4, COL1A2,
WAPL, CEMIP, LACRT, AADAC, EPCAM, COL6A1, COL6A2, COL6A5, WBP4, KLK12, KLK13, KLK11, KLK14, PLLP, MORF4, PCM1, MAD2L1P1, LRRK2, TGFB1I1, MRPL11, MRPL12, MRPL13, MRPL18, MRPL19, KDSR,
SNCB, RNF126, RTRAF, NBN, NFKB1, NFKB2, RAB40AL, SIAH1, SIAH2, PHLPP1, EMILIN1, DDX24, P2RX1, P2RX3, P2RX2, P2RX5, P2RX4, P2RX6, RMDN3, CALB1, DENND1A, DIS3, BAP1, SHARPIN, TUT4,
PTGR1, MTUS1, CEP112, ADARB2, BPNT2, ADARB1, CHKA, CHKB, DST, DSP, THBD, CNGB3, HOPX, IGLV2-23, CAPZA2, CAPZA1, SCARF2, SCARF1, TRPC4AP, CCDC77, DOCK2, GRIN3A, CPVL, CERK, RGCC,
FADD, NFATC2, RPL37A, TAS2R20, AP2B1, GFER, CYP26B1, PCDH12, ALKBH8, PCDH15, VPS53, ALKBH7, ALKBH3, ALKBH1, PVR, KISS1, THAP1, SNW1, COL17A1, ALPG, NRIP1, VTI1A, VTI1B, CHSY1, OCIAD1,
CHERP, CHI3L1, HELZ, RBAK, TEKT1, TEKT2, FOS, KIAA0753, SAFB2, SEC14L3, SEC14L2, UPF1, UPF2, IL1A, IL1B, KRT6C, KRT6A, COMP, COMT, IL18, IL19, IL10, IL11, IL13, IL15,
PINX1, VPS26C, AEBP2, LTA4H, OR52L2P, ZDHHC20, ZDHHC21, ISL1, AKR1B1, MS4A8, MS4A7, MS4A2, DNTT, ZNF148, DSC2, DSC3, DSC1, MAGOH, SOD2, SOD3, SOD1, VWA2, VWA1, KCNN4, KCNN3,
KCNN2, KCNN1, ISLR, TYSND1, INO80, CR1L, NUP153, OR2F1, NUP155, SORCS1, SORCS2, SORCS3, MAPK3, MAPK1, CUZD1, BCOR, THNSL2, CCL11, CCL13, CCL14, CCL15, CCL16, CCL17, CCL18, CCL19,
CREB3L2, SERPINA2, SERPINA3, SERPINA4, SERPINA5, SERPINA6, SERPINA9, FOXRED2, PPIAL4A, SYNPO, CTC1, ANP32E, ANP32B, ANP32A, HPSE2, ALMS1, PRIM1, MUC17, MUC16, MUC12, OR52K1, GPR119, CTCF, OR2L3, RASGRP2,
RASGRP3, RASGRP1, RASGRP4, HSCB, HCK, ZNF425, ZNF423, NEDD9, P2RY14, NEDD1, P2RY10, P2RY11, P2RY12, P2RY13, SFR1, RUBCN, DDHD2, OR5W2, RBMY1J, DAB2, RAB5A, RAB5C, RAB5B, RAB29, WNT7A,
WNT7B, OSCAR, CSRNP2, COX6C, BUB1, BUB3, NUPR1, ADSS1, NASP, OGT, TMEM138, FOXE1, FOXE3, SLC35H1, SLC35C1, XG, CRHR1, SCGB1D4, CDYL, TCP10L, TECPR1, CDY1, COQ4, FCHO2, FCHO1,
AUP1, SKI, CLDND1, GEM, RIC8B, DENND2A, PHF8, PHF6, PHF2, RABAC1, PHF1, ST6GAL2, RPS26, RPS27, RPS24, RPS25, RPS23, RPS20, RPS21, RPS28, RPS29, OR1E2, OR1E1, ATRX, CHMP1A,
PREB, PREP, MIEN1, NBAS, TMBIM6, TMBIM4, TMBIM1, DRD5, DRD3, DRD1, GLG1, NOSIP
